# Obsessive-Compulsive Personality

Organism: Homo sapiens
Source: DisGeNET, all sources
Class: Mental or Behavioral Dysfunction

Score below 0.1, mostly text-mined (15):
- SLC1A1 (solute carrier family 1 member 1)
- COMT (catechol-O-methyltransferase)
- BDNF (brain derived neurotrophic factor)
- TPSG1 (tryptase gamma 1)
- ACAN (aggrecan)
- DRD3 (dopamine receptor D3)
- FGFR3 (fibroblast growth factor receptor 3)
- SLC6A4 (solute carrier family 6 member 4)
- TNF (tumor necrosis factor)
- TYMS (thymidylate synthetase)
- SGCE (sarcoglycan epsilon)
- PYCARD (PYD and CARD domain containing)
- ATF7IP (activating transcription factor 7 interacting protein)
- DLGAP3 (DLG associated protein 3)
- ECT (centralopathic epilepsy)

UMLS: C0009595
